# abnormal accessory nerve morphology

Organism: Mus musculus
Source: Mouse Genome Informatics, Mammalian Phenotype annotations of single-gene genotypes

any structural anomaly of the eleventh cranial nerve, which normally originates from neurons in the medulla and in the cervical spinal cord

Genes whose perturbation gives this phenotype (4):
- Rpgrip1l (Rpgrip1-like): Rpgrip1l<tm1a(EUCOMM)Wtsi>/Rpgrip1l<tm1a(EUCOMM)Wtsi>
- Tbx1 (T-box 1): Tbx1<tm1Bld>/Tbx1<tm1Bld> PMID:11971873
- Nkx2-9 (NK2 homeobox 9): Nkx2-9<tm1Hha>/Nkx2-9<tm1Hha> PMID:12571110; Nkx2-9<tm1Jlck>/Nkx2-9<tm1Jlck> PMID:22399681
- Neurog1 (neurogenin 1): Neurog1<tm1And>/Neurog1<tm1And> PMID:9539122

Identifier: MP:0001075
Synonyms: abnormal CN-XI morphology; abnormal spinal accessory nerve morphology
Parent terms: is a abnormal cranial nerve morphology
